# lung non-small cell carcinoma

Organism: Homo sapiens
Source: Rat Genome Database disease ontology annotations
Further genes annotated only to more specific terms: 1901
Evidence codes: EXP inferred from experiment; HDA high-throughput direct assay; HEP high-throughput expression pattern; IAGP association of genotype and phenotype; IDA direct assay; IEP expression pattern; IGI genetic interaction; IMP mutant phenotype; ISO sequence orthology; TAS traceable author statement

A lung carcinoma that is characterized as any type of epithelial lung cancer other than small cell lung carcinoma.

Genes annotated directly (420):
- KMT2C: disease progression, IAGP PMID:33665490
- SHMT2: EXP from CTD PMID:26482881
- MSH5: treatment, IAGP PMID:28093084
- MIR484: IEP PMID:28982084 | disease progression, IDA PMID:28982084
- OSMR: EXP from CTD PMID:15496427
- FASLG: EXP from CTD PMID:21807637
- IRF1: IAGP from ClinVar; IAGP PMID:10395927
- HIF1A: EXP from CTD PMID:30381462 | treatment, IDA PMID:21812995
- PTEN: IAGP PMID:9458098; IEP PMID:20223231; IEP PMID:22956424; 1 more
- CTDSPL: IEP PMID:22491060
- DDR1: disease progression, IDA PMID:17299390
- IL7: disease progression, IEP PMID:21159243
- CDKN2B: disease progression, IDA PMID:11445839
- MIR145: EXP from CTD PMID:20097187
- FOXP1: IEP PMID:22491060 | severity, IAGP PMID:35693292; IEP PMID:35693292
- FOSL2 (FOS like 2, AP-1 transcription factor subunit): disease progression, IEP PMID:25375657
- MSH2: IEP PMID:16783774; IEP PMID:32211850 | treatment, IAGP PMID:20458443; IAGP PMID:28093084; IEP PMID:20145178
- PTGIS: severity, HEP PMID:16314486
- SOX4: severity, IEP PMID:16052521
- KEAP1: EXP from CTD PMID:22684020
- SRSF2: IEP PMID:23071587
- H19: disease progression, IEP PMID:30280776
- RAF1: EXP from CTD PMID:16862215
- ACKR1: disease progression, IEP PMID:15214968
- MYD88: IEP PMID:31432177 | disease progression, IDA PMID:32010578
- CYP24A1: IEP PMID:17671213 | disease progression, IAGP PMID:23435876 | exacerbates, IEP PMID:21169243; IEP PMID:29250167 | susceptibility, IAGP PMID:25544771; IAGP PMID:27669215; IAGP PMID:29726119
- MMP9: EXP from CTD PMID:21789004 | disease progression, IEP PMID:20704821
- MAP2K1: IAGP from ClinVar PMID:18632602; TAS PMID:20951313; TAS PMID:21277552 | ameliorates, ISO PMID:21514245
- IQSEC1: IEP PMID:22491060
- RELA (RELA proto-oncogene, NF-kB subunit): IMP PMID:16287968
- DNAI7: ameliorates, ISO PMID:24860162
- MIR493: disease progression, IEP PMID:28537888
- CDKN1A: treatment, IEP PMID:23632475
- PRR13: EXP from CTD PMID:21157449
- CCND1: disease progression, IAGP PMID:9462706; IEP PMID:18715616; IEP PMID:26055143 | treatment, IAGP PMID:16406195
- DEUP1: EXP from CTD PMID:30705370
- CHRNB4: severity, IDA PMID:25172267
- CASP7: IAGP PMID:20661084
- ABL1: treatment, IEP PMID:26758680
- MMP2: severity, IEP PMID:17143501
- CDK4 (cyclin dependent kinase 4): disease progression, IEP PMID:24959380 | treatment, IMP PMID:24496383
- EPAS1: treatment, IDA PMID:21812995
- TP73: treatment, IAGP PMID:21965272
- MS4A1: EXP from CTD PMID:22514692
- MMP7: IEP PMID:19596921
- CBL: IAGP PMID:20126411
- WEE1: EXP from CTD PMID:34664776
- PREX2: IEP PMID:31711559
- IL1RN (interleukin 1 receptor antagonist): susceptibility, IAGP PMID:16126303
- PLAU: IAGP PMID:20937265
- TIMP3: disease progression, IEP PMID:30233216
- MIR196A2: IAGP PMID:21617338
- TES: ameliorates, IDA PMID:28000866
- SPINK1: IEP PMID:36194314
- SLC34A2: EXP from CTD PMID:22617245
- TLR9: IEP PMID:15631627
- IL1B: susceptibility, IAGP PMID:16126303
- BRAF: IAGP from ClinVar; IAGP from ClinVar PMID:12068308; IAGP from ClinVar PMID:14681681; 3 more
- PRKCB: IDA PMID:28422739
- ERGIC3: EXP from CTD PMID:27588471
- SNAP47: EXP from CTD PMID:34664776
- E2F8: EXP from CTD PMID:29754146
- MIR205: EXP from CTD PMID:21563230
- HDAC3 (histone deacetylase 3): IMP PMID:24482232
- EHF: ameliorates, IMP PMID:41320721
- CARD18: EXP from CTD PMID:22514692
- CXCR4: disease progression, IEP PMID:22977534
- SDC4: EXP from CTD PMID:22919003
- BBC3: treatment, IEP PMID:23632475
- CCNH: EXP from CTD PMID:30705370
- SOX30: disease progression, IEP PMID:32443323
- FAT1: EXP from CTD PMID:34390292 | treatment, IAGP PMID:31085721
- CASP6: IEP PMID:16231180
- ZNF462: EXP from CTD PMID:29059373
- RRAD: EXP from CTD PMID:17195088
- CHGA: EXP from CTD PMID:21595568
- MIR625: EXP from CTD PMID:34664776
- MIR346: EXP from CTD PMID:27777383
- FOXA2: IEP PMID:26658322
- MEOX1: EXP from CTD PMID:34837450
- TP53BP1: EXP from CTD PMID:30705370
- MMP1: EXP from CTD PMID:20471133
- VEGFA: EXP from CTD PMID:15956251; IEP PMID:21481963 | disease progression, IEP PMID:22977534
- BCORL1: severity, IEP PMID:26648304
- CA9: EXP from CTD PMID:30381462 | disease progression, IGI PMID:23910904
- AGAP2-AS1 (AGAP2 antisense RNA 1): severity, IEP PMID:28617550
- TYMP: IMP PMID:19671868
- RORA: severity, IAGP PMID:35693292; IEP PMID:35693292
- CAT: EXP from CTD PMID:11731445
- KIT (KIT proto-oncogene, receptor tyrosine kinase): EXP from CTD PMID:24688052
- MIR301A: EXP from CTD PMID:35305058
- UCA1: exacerbates, IEP PMID:26655272
- EZH2: disease progression, HEP PMID:21539681; IEP PMID:23300840
- SCGB3A2: IEP PMID:20466451
- JMJD6 (jumonji domain containing 6, arginine demethylase and lysine hydroxylase): ameliorates, IMP PMID:41320721
- CA12: disease progression, HEP PMID:20521252; IGI PMID:23910904
- ITGB1: EXP from CTD PMID:21478906; IEP PMID:28537888
- CDKN2A: EXP from CTD PMID:18337602
- ERCC3: treatment, IAGP PMID:25069034
- ITGA9: IEP PMID:22491060
- MIR497: IEP PMID:31115562
- NOTCH3: EXP from CTD PMID:21994468
- XRCC1: severity, IAGP PMID:26345972 | susceptibility, IAGP PMID:25308691; IAGP PMID:26097609 | treatment, IAGP PMID:15301704; IAGP PMID:19157633; IAGP PMID:19958624; 4 more
- NEK2: EXP from CTD PMID:28509438
- ERCC6: treatment, IAGP PMID:28924235
- BIRC5: EXP from CTD PMID:16382892
- MIR193A: IEP PMID:26655272 | ameliorates, IMP PMID:31205511
- PTGS2: severity, IAGP PMID:20016751; IEP PMID:20592629 | treatment, IDA PMID:20145019
- TRMT11: EXP from CTD PMID:30705370
- TENT5A: susceptibility, IAGP PMID:25884493
- NCOA2: IAGP PMID:23144319
- MKI67 (marker of proliferation Ki-67): ameliorates, IEP PMID:31205511; IEP PMID:32276600
- NFKB1: IEP PMID:17899287 | susceptibility, IAGP PMID:26221384
- MIR126: EXP from CTD PMID:20097187
- PDPK1: disease progression, IEP PMID:25064732
- XPO5: severity, IAGP PMID:21799879
- BARD1: disease progression, EXP PMID:21815143
- CSF3: EXP from CTD PMID:7692001
- BRD7: disease progression, IEP PMID:22008115
- NQO1 (NAD(P)H quinone dehydrogenase 1): EXP from CTD PMID:21479364; IAGP PMID:19596483 | disease progression, IAGP PMID:21479364
- EGF: IEP PMID:25992884 | treatment, IDA PMID:26927662
- CERT1: EXP from CTD PMID:15496427
- FOXA1: EXP from CTD PMID:32717239; IEP PMID:26909612 | disease progression, IEP PMID:26658322
- ARPC5: IEP PMID:22089643
- CXCL8: EXP from CTD PMID:15956251
- HTRA1: exacerbates, IEP PMID:32878625
- IKZF3: exacerbates, IEP PMID:24823637
- ABCC2: treatment, IAGP PMID:17534875
- MIR29A: EXP from CTD PMID:22048643
- RB1: EXP from CTD PMID:16862215
- MLH1: IEP PMID:32211850 | severity, IEP PMID:18370958
- SPP1: IDA PMID:16533775
- NSD2: IEP PMID:34551195; IGI PMID:34551195; IMP PMID:34551195
- MIR665: IGI PMID:32269632 | disease progression, IEP PMID:32269632
- MIR638: EXP from CTD PMID:22048643
- XPO1 (exportin 1): ameliorates, IMP PMID:31113936 | treatment, IMP PMID:24946002
- SMARCA4: IAGP PMID:15287030
- PTHLH: EXP from CTD PMID:17676588
- IREB2: disease progression, IEP PMID:28404645
- LRRC59 (leucine rich repeat containing 59): EXP from CTD PMID:30705370
- E2F7: EXP from CTD PMID:29754146
- IL18: IEP PMID:15955140
- ADA: IEP PMID:31375946
- PSAT1: EXP from CTD PMID:26482881
- MIER3: IEP PMID:35117188
- CASP9: IAGP PMID:17285546; IAGP PMID:20661084; IEP PMID:16231180; 1 more
- RRM1: EXP from CTD PMID:21496433 | treatment, IEP PMID:19002265
- KDM3B: IEP PMID:18975135
- BTK: ameliorates, HEP PMID:32623229
- SOCS2: EXP from CTD PMID:35305058
- CMPK1: severity, IAGP PMID:21642870
- APC: EXP from CTD PMID:18337602
- KDM6A: exacerbates, IMP PMID:32879445
- JUNB: severity, IEP PMID:29895215
- ITGB3: IEP PMID:19386436
- CSF1R: IEP PMID:24451080; IEP PMID:33428598 | ameliorates, IMP PMID:27486763 | severity, IAGP PMID:28449811
- FHIT: EXP from CTD PMID:11788890 | disease progression, IAGP PMID:9635574; IEP PMID:9850082
- CHRNA5: disease progression, IAGP PMID:27050379
- KRAS: EXP from CTD PMID:21336183; IAGP from ClinVar; IAGP from ClinVar PMID:11668624; 4 more
- SDHC: exacerbates, IAGP PMID:25576295
- HS3ST2: IDA PMID:27777637
- UGT1A1: treatment, IAGP PMID:16636344
- SRSF1: IEP PMID:20682707 | severity, IEP PMID:23071587
- CHI3L1: severity, IEP PMID:20564116
- JAK2 (Janus kinase 2): treatment, IMP PMID:21325979; IMP PMID:25869210
- BEND4: EXP from CTD PMID:28722770
- SLC67A1: IEP PMID:25498886 | disease progression, IEP PMID:22237119
- SNHG20: treatment, IMP PMID:30780105
- PIK3CA: IAGP from ClinVar PMID:15016963; IAGP from ClinVar PMID:15647370; IAGP from ClinVar PMID:15930273; 4 more
- TGFA: EXP from CTD PMID:16230376
- CASP3: IAGP PMID:20661084; IEP PMID:16231180
- AMD1: disease progression, IAGP PMID:30650190
- MIF: IEP PMID:12576459
- ABCB1: EXP from CTD PMID:20627363 | treatment, IAGP PMID:17534875
- MAGEA6: EXP from CTD PMID:35285568
- ZSCAN31: EXP from CTD PMID:28722770
- RNF168 (ring finger protein 168): EXP from CTD PMID:34873829
- BAG6: susceptibility, IAGP PMID:25884493
- PTGES: severity, IEP PMID:20592629
- KDM5A: severity, IEP PMID:25162518
- SOD2: EXP from CTD PMID:11731445
- IL12A-AS1: EXP from CTD PMID:29059373
- DAB2IP: disease progression, IEP PMID:31849482
- AREG: EXP from CTD PMID:15496427
- NUF2: disease progression, IEP PMID:17079454
- BAX: treatment, IEP PMID:23632475
- GPX1: onset, IEP PMID:33474835 | treatment, IAGP PMID:19347979
- BRCA1: disease progression, IDA PMID:23128816; IDA PMID:23335114; IEP PMID:21575522 | treatment, IEP PMID:24443257
- SELENOS: EXP from CTD PMID:20471133
- SOCS1: disease progression, IEP PMID:31910343
- IL10: EXP from CTD PMID:20471133
- TET2: IAGP PMID:32554069
- CBLB: disease progression, IAGP PMID:29707316 | treatment, IAGP PMID:26732495
- GRIK2: EXP from CTD PMID:30705370
- MIR31: IEP PMID:27777637
- HNRNPA2B1: susceptibility, IEP PMID:2846790
- EPHX1: disease progression, IEP PMID:17273734
- STAT5B: disease progression, IEP PMID:25137041
- EGFR: EXP from CTD PMID:21336183; IAGP from ClinVar; IAGP from ClinVar PMID:15118073; 6 more | ameliorates, IEP PMID:31205511; IEP PMID:32276600 | severity, IEP PMID:11789762 | susceptibility, IEP PMID:21124077 | treatment, IMP PMID:27040853
- AKT3: disease progression, IEP PMID:19846969
- AKT1: TAS PMID:21277552 | ameliorates, IEP PMID:32276600 | treatment, IEP PMID:23632475
- CD74 (CD74 molecule): EXP from CTD PMID:22919003
- NRP1: disease progression, IAGP PMID:25561764
- AGER: IEP PMID:15539404
- IRS4: IEP PMID:33894221
- RECK: EXP from CTD PMID:17233834
- TTR: disease progression, IEP PMID:31031974
- ESR1: IDA PMID:19506903
- RRM2: treatment, IEP PMID:19002265
- MAP3K1 (mitogen-activated protein kinase kinase kinase 1): severity, IAGP PMID:21636554
- ENO2: EXP from CTD PMID:21595568
- LTF: IDA PMID:21532506
- EEF2 (eukaryotic translation elongation factor 2): disease progression, IEP PMID:24377563
- BIRC3: ameliorates, IAGP PMID:32905523 | exacerbates, IEP PMID:20959404; IEP PMID:27737687
- APAF1 (apoptotic peptidase activating factor 1): IEP PMID:28982084
- ACVR1B: susceptibility, IAGP PMID:22586632
- DAPK1 (death associated protein kinase 1): EXP from CTD PMID:11313923
- CYLD: EXP from CTD PMID:17043644
- NRAS: IAGP from ClinVar PMID:12727991
- ALK: EXP from CTD PMID:17625570
- CCNB1: EXP from CTD PMID:34837450
- MYC: EXP from CTD PMID:24688052
- LGALS1: EXP from CTD PMID:17094902
- BCL11A: severity, IEP PMID:23758992
- COL7A1: EXP from CTD PMID:30381462
- BAD: disease progression, IDA PMID:24092988; IEP PMID:21918885
- UCHL1: EXP from CTD PMID:17094902
- ROBO1: ISO PMID:15264215
- KDR: IEP PMID:21481963 | disease progression, IAGP PMID:21724587; IAGP PMID:25561764; IAGP PMID:25975224; 1 more | treatment, ISO PMID:12415261
- SMAD3 (SMAD family member 3): IEP PMID:25375657
- TP53: EXP from CTD PMID:17290066; TAS PMID:20951313 | treatment, IEP PMID:23632475
- CALR: ameliorates, IEP PMID:26842877; IEP PMID:29228584
- PXN: EXP from CTD PMID:21159652
- CDH13: EXP from CTD PMID:18337602; IDA PMID:11389090
- E2F1: EXP from CTD PMID:29754146 | disease progression, IEP PMID:12237873 | severity, IEP PMID:23543735 | treatment, IDA PMID:28498400; IMP PMID:12358350
- DNMT1: IEP PMID:32211850 | treatment, IMP PMID:32211850
- LAMC2 (laminin subunit gamma 2): EXP from CTD PMID:30381462; IEP PMID:10964684 | disease progression, IEP PMID:26180921
- MIR381: treatment, IMP PMID:29287202
- ENO1: EXP from CTD PMID:17094902
- MTOR: EXP from CTD PMID:30705370
- SLC7A5: disease progression, IEP PMID:21187458 | treatment, IEP PMID:22110199
- DIABLO: IEP PMID:16231180
- GNAQ: disease progression, IEP PMID:24518087
- E2F2: EXP from CTD PMID:29754146
- CENPA: severity, HEP PMID:30008938
- MIR671: severity, IEP PMID:30664171
- NCOA3: EXP from CTD PMID:20852035
- MSH3: treatment, IAGP PMID:28093084
- NDC80: disease progression, IEP PMID:17079454
- TOP2A (DNA topoisomerase II alpha): disease progression, IEP PMID:26617887 | severity, IEP PMID:38806610 | treatment, IAGP PMID:31797573
- ARID1B (AT-rich interaction domain 1B): treatment, IAGP PMID:32791957
- MAP3K8: disease progression, IEP PMID:23533274; IEP PMID:28393206
- KMT2D: IAGP PMID:25112956 | disease progression, IAGP PMID:29627316; IAGP PMID:33665490
- CTTN (cortactin): disease progression, IEP PMID:29986736 | severity, IEP PMID:23702379
- PRNP: disease progression, IEP PMID:39147880
- KAT2A: disease progression, IEP PMID:23543735
- RAD52: susceptibility, IAGP PMID:32401173
- RXRG: IDA PMID:20113835
- HNRNPA1: IEP PMID:20716340
- DDR2: IAGP from ClinVar PMID:22328973; IEP PMID:17299390
- KDM2A: IMP PMID:24482232 | severity, IEP PMID:24200691
- JAK1: disease progression, IDA PMID:28989534
- NNAT (neuronatin): EXP from CTD PMID:17043644
- GC: susceptibility, IAGP PMID:27669215
- MIR377: IEP PMID:27874949
- MMP11: EXP from CTD PMID:10741738
- PRDX1: EXP from CTD PMID:17094902
- MT3: EXP from CTD PMID:17043644
- CD9: EXP from CTD PMID:17043644
- TMEM135: EXP from CTD PMID:30705370
- LRP1B: ameliorates, IAGP PMID:31164891
- ATF3: EXP from CTD PMID:17043644
- PRAME (PRAME nuclear receptor transcriptional regulator): EXP from CTD PMID:16179254
- NR3C1 (nuclear receptor subfamily 3 group C member 1): disease progression, IEP PMID:16806572
- IL7R: disease progression, IEP PMID:21159243 | susceptibility, IAGP PMID:19505916
- MICA: treatment, IEP PMID:23935919
- MANF (mesencephalic astrocyte derived neurotrophic factor): susceptibility, IAGP PMID:8971156
- NAT1: susceptibility, IAGP PMID:18258609
- E2F5: EXP from CTD PMID:29754146
- MACIR: EXP from CTD PMID:30705370
- FGF9: EXP from CTD PMID:19358281; IEP PMID:31884893 | severity, HEP PMID:24239165
- LINC00880 (long independently transcribed non-coding RNA 880): EXP from CTD PMID:27322209
- GSTP1: EXP from CTD PMID:17094902; IAGP PMID:18258609 | susceptibility, IAGP PMID:19174490
- PBRM1: disease progression, IAGP PMID:32195359
- IL6R: EXP from CTD PMID:22552503
- RASSF1: EXP from CTD PMID:18337602; IDA PMID:27777637
- STAT3: EXP from CTD PMID:21549414 | severity, IEP PMID:22977534
- SLC22A10: EXP from CTD PMID:30705370
- NFE2L2: EXP from CTD PMID:22684020
- CDKN1B: disease progression, IEP PMID:9500468
- ALB: disease progression, IEP PMID:23778417
- VDR: susceptibility, IAGP PMID:27669215
- TNF: IAGP PMID:19505916; IEP PMID:9669810
- EGR1: resistance, IEP PMID:15774784
- RARB (retinoic acid receptor beta): IDA PMID:18349282; IDA PMID:23599765
- PAOX: susceptibility, IAGP PMID:31016788
- FH: severity, IAGP PMID:25576295
- SDHA: susceptibility, IAGP PMID:25576295
- FGFR1: EXP from CTD PMID:22286583 | disease progression, IAGP PMID:23806793
- ITGB4: EXP from CTD PMID:27107458
- MIR223: severity, IEP PMID:29615147 | treatment, IDA PMID:29615147
- ATM: susceptibility, IAGP PMID:17582598 | treatment, IEP PMID:23632475
- ARID1A: disease progression, IEP PMID:24566899 | treatment, IAGP PMID:32791957
- BIRC2: exacerbates, IEP PMID:27737687
- THBD: disease progression, IEP PMID:20607726
- IDH2: severity, IAGP PMID:25576295
- MIR21: IEP PMID:22956424; IEP PMID:25477028; IEP PMID:33467964 | disease progression, IEP PMID:20223231; IEP PMID:20956945; IEP PMID:26880855
- MAP2K2: ameliorates, ISO PMID:21514245
- PYCARD: EXP from CTD PMID:16778195
- PLBD1: EXP from CTD PMID:15496427
- GSTM2: EXP from CTD PMID:19900515
- LTA: IEP PMID:9669810
- GCLC: EXP from CTD PMID:15496427
- PTPRB: IMP PMID:27314562 | disease progression, IEP PMID:27314562
- KDM1A: EXP from CTD PMID:22493729
- RAD21 (RAD21 cohesin complex component): exacerbates, HEP PMID:32178590 | susceptibility, IAGP PMID:28977903
- ZFHX3: ameliorates, IAGP PMID:32653938 | exacerbates, IEP PMID:23144151
- CYCS: severity, IDA PMID:25578497 | treatment, IEP PMID:25578497
- FGFR4: disease progression, IEP PMID:26045670 | severity, IAGP PMID:23524567
- ADAMTS1: EXP from CTD PMID:19027488
- ERCC5: treatment, IAGP PMID:24782167; IAGP PMID:28924235
- WRAP53: disease progression, IDA PMID:30344734; IEP PMID:31281482
- CDK6: IEP PMID:27874949 | treatment, IDA PMID:23591808
- MIR146A: ameliorates, IDA PMID:27494902 | severity, IEP PMID:27494902
- SYP: EXP from CTD PMID:21595568
- SFTPD: disease progression, IDA PMID:20401612
- CASP8: EXP from CTD PMID:20471133
- EIF4EBP1: treatment, IEP PMID:23632475
- GPR135: EXP from CTD PMID:28722770
- TAB2: IEP PMID:34551195
- MDM2: EXP from CTD PMID:19941079
- ROS1: EXP from CTD PMID:22215748
- CCND2: IEP PMID:30227870; IEP PMID:31253987
- E2F3: EXP from CTD PMID:29754146 | disease progression, IAGP PMID:27557513
- SFTPB: susceptibility, IAGP PMID:31016788
- BAMBI: IEP PMID:20716422
- OXTR: EXP from CTD PMID:17043644
- OIP5-AS1: EXP from CTD PMID:35044041
- CHFR: EXP from CTD PMID:20705357
- ERBB2: IAGP from ClinVar PMID:15457249; IAGP from ClinVar PMID:15753357; IAGP from ClinVar PMID:24033266; 1 more
- NDRG1: EXP from CTD PMID:15341671
- HSPA1B (heat shock protein family A (Hsp70) member 1B): disease progression, IAGP PMID:22037874
- FAP: disease progression, IEP PMID:29415055
- NF2: IEP PMID:21743150
- MIR154: treatment, IDA PMID:30780105
- PHGDH: EXP from CTD PMID:26482881
- PRDM14: IDA PMID:27777637 | disease progression, IEP PMID:23690269
- PHF11 (PHD finger protein 11): HDA PMID:29796116
- PRKAA1: treatment, IEP PMID:23632475
- FOXO3: EXP from CTD PMID:19380174
- STIM1: IEP PMID:32184656
- NORAD: IEP PMID:31059060
- ADAM28 (ADAM metallopeptidase domain 28): IDA PMID:21429053 | treatment, IEP PMID:22354764
- CHEK2: IAGP from ClinVar
- SLC3A2 (solute carrier family 3 member 2): disease progression, IEP PMID:22110199 | severity, IAGP PMID:24782339 | sexual dimorphism, IEP PMID:25084765
- AVEN: EXP from CTD PMID:15496427
- POLE: ameliorates, IAGP PMID:32433714
- MCL1 (MCL1 apoptosis regulator, BCL2 family member): HEP PMID:24469836 | ameliorates, IEP PMID:32276600 | disease progression, IAGP PMID:27264345; IEP PMID:29567880 | severity, HEP PMID:31662324; HEP PMID:32945371
- GRP: disease progression, IEP PMID:30146822
- RBM7: EXP from CTD PMID:15496427
- DUSP3: EXP from CTD PMID:15496427
- PPIA: EXP from CTD PMID:17094902
- RUNX2: IDA PMID:30780105
- NF1: IEP PMID:30280776
- MIR222: disease progression, IEP PMID:24955421; IEP PMID:30233216
- RHEB: EXP from CTD PMID:20554106
- MAP2K4: ameliorates, IAGP PMID:26165383
- SERPINF1: IEP PMID:20230924
- HES1: EXP from CTD PMID:21994468
- PECAM1: treatment, IEP PMID:23632475
- PLCG1: treatment, IMP PMID:33928024
- SIRT1: disease progression, IEP PMID:23702379
- AKR1C1: EXP from CTD PMID:17094902
- MIR136: IEP PMID:31059060 | ameliorates, IMP PMID:34556984
- CUX1: exacerbates, IEP PMID:28405678
- RASSF5: IEP PMID:20434789
- ICAM1: disease progression, IEP PMID:19949019
- XPC (XPC complex subunit, DNA damage recognition and repair factor): EXP from CTD PMID:27777383
- CHRNA3: disease progression, IAGP PMID:22722785 | susceptibility, IGI PMID:21747048
- NCAPH: IEP PMID:32945371
- RUNX1: disease progression, IEP PMID:26685324
- CORO1C (coronin 1C): EXP from CTD PMID:15496427
- TK1 (thymidine kinase 1): IEP PMID:15583816
- IL1A: IAGP PMID:19505916
- MAP2K7: exacerbates, ISO PMID:21317887 | susceptibility, IAGP PMID:27861856
- EML4: EXP from CTD PMID:17625570
- TNFRSF1A: disease progression, IEP PMID:20824709 | severity, IAGP PMID:20422457
- FRZB: IDA PMID:27623992
- FBXO11: treatment, IDA PMID:31778188
- IKZF2: exacerbates, IEP PMID:26460798
- LEP: IEP PMID:19033693
- CLPTM1L: EXP from CTD PMID:22675468 | disease progression, IAGP PMID:24679952
- ERCC2: disease progression, IAGP PMID:25596702 | treatment, IAGP PMID:28924235
- RUNX3 (RUNX family transcription factor 3): IDA PMID:18349282
- CYP2E1: EXP from CTD PMID:16142352
- E2F6: EXP from CTD PMID:29754146
- AXL: EXP from CTD PMID:22751098
- MET: EXP from CTD PMID:21623265; TAS PMID:20519133; TAS PMID:20951313; 1 more | disease progression, IEP PMID:24092988
- PHLDA2: EXP from CTD PMID:15496427
- PGAM1: EXP from CTD PMID:17094902
- ERCC1 (ERCC excision repair 1, endonuclease non-catalytic subunit): EXP from CTD PMID:21553054 | disease progression, IEP PMID:23549037 | severity, IAGP PMID:15140544; IEP PMID:16957145 | treatment, IAGP PMID:28924235; IEP PMID:24443257
- AXIN1: disease progression, IEP PMID:19735876
- MIR107 (microRNA 107): IEP PMID:30280776
- MIR1246: EXP from CTD PMID:22048643
- CDA: IAGP PMID:18347182
- L1CAM: disease progression, IEP PMID:22307136
- MIR30C1: EXP from CTD PMID:20889907
- UBR5: exacerbates, IEP PMID:29944885
- TERT: EXP from CTD PMID:21252717 | disease progression, IAGP PMID:24679952; IAGP PMID:27982019
- ERBB3: disease progression, IEP PMID:11789762 | treatment, IMP PMID:20364069
- LAMB3: IEP PMID:10964684
- FOXL2: IDA PMID:23599765
- SPOP: ameliorates, IEP PMID:28927035
- GIPR: EXP from CTD PMID:17094902
- KIF5B: EXP from CTD PMID:21757253
- CCNE1: disease progression, IEP PMID:11212263
- FOXM1 (forkhead box M1): EXP from CTD PMID:18345025
- MIR29B1: treatment, IDA PMID:23591808
- MXRA5: EXP from CTD PMID:22696596
- CST6: EXP from CTD PMID:17043644

Shown not to apply (4):
- CASP9 : no association, IAGP PMID:17285546
- CBLB : no association, IAGP PMID:29707316
- CLPTM1L : no association, IAGP PMID:24175795; IAGP PMID:27982019
- GC : no association, IAGP PMID:27669215

Identifier: DOID:3908
Synonyms: non-small cell lung cancer; nonsmall cell lung cancer; non-small-cell lung carcinomas; NSCLC
Parent terms: is a bronchus carcinoma; is a lung carcinoma
Child terms with annotated genes: lung non-squamous non-small cell carcinoma (2); lung squamous cell carcinoma (1800); lung adenocarcinoma (355); lung large cell carcinoma (6)
